Organism: Mus musculus
Source: CellMarker 2.0
Tissue: Lung
Condition: Lung Cancer

Marker genes (1):
- Adgre1 (adhesion G protein-coupled receptor E1): reported as F4/80; experiment (PMID 31268606)

Cell type: Macrophage, Lung, Lung Cancer
Cell Ontology: CL:0000235
Papers: RASSF1A controls tissue stiffness and cancer stem-like cells in lung adenocarcinoma. The EMBO journal 2019 (PMID 31268606)
